Organism: Mus musculus
Source: SMPDB, Enrichment Map gene sets
Note: members projected from human orthologs

Genes (10):
Hadhb, Acadsb, Cyp2a5, Cyp2b10, Hadha, Hsd17b10, Ugt1a2, Ehhadh, Ivd, Acsm1

Pathway: Valproic Acid Metabolism Pathway
Identifier: SMP0000635
